Relations of Homo sapiens PRSS23 in curated interaction databases, through Pathway Commons

PRSS23 interacts with ACTB (IntAct/BioGRID) [PMID 26186194, 28514442, 33961781]; ACTG1 (IntAct/BioGRID/HPRD) [PMID 16169070]; APP (BioGRID) [PMID 21832049]; B2M (IntAct/BioGRID/HPRD) [PMID 16169070]; BAX (IntAct/BioGRID) [PMID 26496610]; C1QTNF7 (BioGRID) [PMID 33961781]; C1orf54 (BioGRID) [PMID 33961781]; CCL3 (BioGRID) [PMID 33961781]; CHI3L1 (BioGRID) [PMID 33961781]; CHMP4B (BioGRID) [PMID 31586073]; CHP1 (IntAct/BioGRID/HPRD) [PMID 16169070]; COL5A1 (IntAct/BioGRID) [PMID 28514442, 33961781]; CRLF1 (BioGRID) [PMID 33961781]; CRP (IntAct/BioGRID) [PMID 28514442, 33961781]; CTR9 (IntAct/BioGRID) [PMID 26496610]; DUS4L (HPRD) [PMID 16169070]; EFNA3 (IntAct/BioGRID/HPRD) [PMID 16169070]; ELAVL1 (BioGRID) [PMID 19322201]; FXR1 (IntAct/BioGRID/HPRD) [PMID 16169070]; GATD1 (IntAct/BioGRID/HPRD) [PMID 16169070]; GRK6 (IntAct/BioGRID/HPRD) [PMID 16169070]; H1-0 (IntAct/BioGRID) [PMID 30021884]; HBD (BioGRID) [PMID 33961781]; HSPA4 (IntAct/BioGRID/HPRD) [PMID 16169070]; KLRG2 (IntAct/BioGRID) [PMID 28514442, 33961781].
PRSS23 interacts with LRP2 (BioGRID) [PMID 26186194]; MAPK8IP2 (IntAct/BioGRID/HPRD) [PMID 16169070]; NCAPD3 (IntAct/BioGRID) [PMID 16169070]; NIPBL (IntAct/BioGRID) [PMID 16169070]; NOC4L (IntAct/BioGRID/HPRD) [PMID 16169070]; NOP9 (IntAct/BioGRID) [PMID 26496610]; ODF2L (IntAct/BioGRID/HPRD) [PMID 16169070]; PDGFRA (BioGRID) [PMID 33961781]; PDPK1 (IntAct/BioGRID/HPRD) [PMID 16169070]; PHF23 (IntAct/BioGRID/HPRD) [PMID 16169070]; PPIA (IntAct/BioGRID/HPRD) [PMID 16169070]; RACGAP1 (IntAct/BioGRID/HPRD) [PMID 16169070]; RECQL4 (IntAct/BioGRID/HPRD) [PMID 16169070]; RPL4 (IntAct) [PMID 16169070]; RPL4P5 (BioGRID) [PMID 16169070]; SCGB2A2 (IntAct/BioGRID) [PMID 28514442]; SEC11C (IntAct/BioGRID) [PMID 32296183]; SHMT1 (IntAct/BioGRID/HPRD) [PMID 16169070]; SLC19A2 (HPRD) [PMID 16169070]; SLC25A6 (IntAct/BioGRID/HPRD) [PMID 16169070]; SOX2 (BioGRID) [PMID 34732716]; SRPRA (IntAct/BioGRID) [PMID 26496610]; TCF12 (IntAct/BioGRID/HPRD) [PMID 16169070]; TENT5A (IntAct/BioGRID) [PMID 26496610]; TGOLN2 (BioGRID) [PMID 35696571].
PRSS23 interacts with TMEM222 (IntAct/BioGRID/HPRD) [PMID 16169070]; TRAPPC4 (IntAct/BioGRID/HPRD) [PMID 16169070]; UBE2I (IntAct/BioGRID) [PMID 26496610]; UBR1 (IntAct/BioGRID) [PMID 28514442, 33961781].